# VINDESINE

Organism: Homo sapiens
Source: DGIdb

Targets (4):
- ABCB1 (ATP binding cassette subfamily B member 1): PharmGKB
- TUBB (tubulin beta class I): TTD
- TUBB1 (tubulin beta 1 class VI): TEND, TdgClinicalTrial
- CYP3A4 (cytochrome P450 family 3 subfamily A member 4): PharmGKB
